# DNM1

Organism: Homo sapiens
Source: Enrichr library BioPlex 2017
Set type: proteins that physically interact with the named protein or belong to its complex
Resource: http://bioplex.hms.harvard.edu/

Genes (14):
CDKAL1, DGUOK, DNAAF2, DNM3, GRB2, HAX1, LYPD6, NUFIP1, SCN2B, SLC39A9, SNX9, TBC1D15, TMEM9B, ZBBX
